Organism: Homo sapiens
Source: Enrichr library BioPlex 2017
Set type: proteins that physically interact with the named protein or belong to its complex
Resource: http://bioplex.hms.harvard.edu/

Genes (19):
- NDRG1 (N-myc downstream regulated 1)
- PTER (phosphotriesterase related)
- LGALS1 (galectin 1)
- ACP2 (acid phosphatase 2, lysosomal)
- CSNK1G3 (casein kinase 1 gamma 3)
- REEP6 (receptor accessory protein 6)
- ARVCF (ARVCF delta catenin family member)
- PALM3 (paralemmin 3)
- GNAQ (G protein subunit alpha q)
- SRC (SRC proto-oncogene, non-receptor tyrosine kinase)
- C8G (complement C8 gamma chain)
- WDFY1 (WD repeat and FYVE domain containing 1)
- ATP5F1B (ATP synthase F1 subunit beta)
- PAG1 (phosphoprotein membrane anchor with glycosphingolipid microdomains 1)
- LPAR1 (lysophosphatidic acid receptor 1)
- GAP43 (growth associated protein 43)
- FKBP14 (FKBP prolyl isomerase 14)
- HPCAL1 (hippocalcin like 1)
- ARL6IP5 (ARF like GTPase 6 interacting protein 5)

Set: S1PR2
